Organism: Homo sapiens
Source: Harmonizome dataset HPO Gene-Disease Associations
Set type: phenotype
Association: gene-phenotype associations by mapping disease genes to disease phenotypes
Measurement: association by data aggregation

Genes (126):
- SLC3A1 (solute carrier family 3 member 1)
- ALDOB (aldolase, fructose-bisphosphate B)
- EHHADH (enoyl-CoA hydratase and 3-hydroxyacyl CoA dehydrogenase)
- FAH (fumarylacetoacetate hydrolase)
- ATPAF2 (ATP synthase mitochondrial F1 complex assembly factor 2)
- ASL (argininosuccinate lyase)
- DLD (dihydrolipoamide dehydrogenase)
- COA5 (cytochrome c oxidase assembly factor 5)
- IDH2 (isocitrate dehydrogenase (NADP(+)) 2)
- LMBRD1 (LMBR1 domain containing 1)
- ETFA (electron transfer flavoprotein subunit alpha)
- MOCS1 (molybdenum cofactor synthesis 1)
- SLC36A2 (solute carrier family 36 member 2)
- CAMKMT (calmodulin-lysine N-methyltransferase)
- FASTKD2 (FASTK mitochondrial RNA regulator 2)
- SUCLA2 (succinate-CoA ligase ADP-forming subunit beta)
- SLC7A9 (solute carrier family 7 member 9)
- AASS (aminoadipate-semialdehyde synthase)
- AGXT (alanine--glyoxylate aminotransferase)
- SLC6A20 (solute carrier family 6 member 20)
- MTHFR (methylenetetrahydrofolate reductase)
- TCN2 (transcobalamin 2)
- IVD (isovaleryl-CoA dehydrogenase)
- ACADM (acyl-CoA dehydrogenase medium chain)
- SERAC1 (serine active site containing 1)
- TNFRSF11B (TNF receptor superfamily member 11b)
- GCDH (glutaryl-CoA dehydrogenase)
- DNAJC19 (DnaJ heat shock protein family (Hsp40) member C19)
- ACSF3 (acyl-CoA synthetase family member 3)
- MMADHC (metabolism of cobalamin associated D)
- ARG1 (arginase 1)
- TK2 (thymidine kinase 2)
- ETHE1 (ETHE1 persulfide dioxygenase)
- MCEE (methylmalonyl-CoA epimerase)
- GATM (glycine amidinotransferase)
- MMACHC (metabolism of cobalamin associated C)
- AMT (aminomethyltransferase)
- SPINK5 (serine peptidase inhibitor Kazal type 5)
- COX14 (cytochrome c oxidase assembly factor COX14)
- SLC1A1 (solute carrier family 1 member 1)
- MCCC1 (methylcrotonyl-CoA carboxylase subunit 1)
- PET100 (PET100 cytochrome c oxidase chaperone)
- PCCB (propionyl-CoA carboxylase subunit beta)
- ATP5F1E (ATP synthase F1 subunit epsilon)
- DHTKD1 (dehydrogenase E1 and transketolase domain containing 1)
- ALDH4A1 (aldehyde dehydrogenase 4 family member A1)
- BTD (biotinidase)
- PLOD2 (procollagen-lysine,2-oxoglutarate 5-dioxygenase 2)
- OCRL (OCRL inositol polyphosphate-5-phosphatase)
- DGUOK (deoxyguanosine kinase)
- HGD (homogentisate 1,2-dioxygenase)
- COX6B1 (cytochrome c oxidase subunit 6B1)
- FARS2 (phenylalanyl-tRNA synthetase 2, mitochondrial)
- SLC19A2 (solute carrier family 19 member 2)
- D2HGDH (D-2-hydroxyglutarate dehydrogenase)
- HADH (hydroxyacyl-CoA dehydrogenase)
- GUCY2D (guanylate cyclase 2D, retinal)
- SLC34A1 (solute carrier family 34 member 1)
- CD320 (CD320 molecule)
- HMGCL (3-hydroxy-3-methylglutaryl-CoA lyase)
- CYP27B1 (cytochrome P450 family 27 subfamily B member 1)
- MOCS2 (molybdenum cofactor synthesis 2)
- COX20 (cytochrome c oxidase assembly factor COX20)
- CLCN5 (Cl-/H+ antiporter 5)
- HCFC1 (host cell factor C1)
- CPT2 (carnitine palmitoyltransferase 2)
- GALE (UDP-galactose-4-epimerase)
- POLG (DNA polymerase gamma, catalytic subunit)
- MMUT (methylmalonyl-CoA mutase)
- TACO1 (translational activator of cytochrome c oxidase I)
- MMAB (metabolism of cobalamin associated B)
- GLDC (glycine decarboxylase)
- ETFB (electron transfer flavoprotein subunit beta)
- VIPAS39 (VPS33B interacting protein, apical-basolateral polarity regulator, spe-39 homolog)
- ETFDH (electron transfer flavoprotein dehydrogenase)
- PREPL (prolyl endopeptidase like)
- RRM2B (ribonucleotide reductase regulatory TP53 inducible subunit M2B)
- ABCD4 (ATP binding cassette subfamily D member 4)
- PAH (phenylalanine hydroxylase)
- PEX1 (peroxisomal biogenesis factor 1)
- TMEM70 (transmembrane protein 70)
- CTH (cystathionine gamma-lyase)
- ACADVL (acyl-CoA dehydrogenase very long chain)
- PEX5 (peroxisomal biogenesis factor 5)
- GALT (galactose-1-phosphate uridylyltransferase)
- MTRR (5-methyltetrahydrofolate-homocysteine methyltransferase reductase)
- NR3C1 (nuclear receptor subfamily 3 group C member 1)
- UMPS (uridine monophosphate synthetase)
- HLCS (holocarboxylase synthetase)
- OXCT1 (3-oxoacid CoA-transferase 1)
- PRODH (proline dehydrogenase 1)
- CBS (cystathionine beta-synthase)
- SLC25A20 (solute carrier family 25 member 20)
- SUCLG1 (succinate-CoA ligase GDP/ADP-forming subunit alpha)
- SLC52A2 (solute carrier family 52 member 2)
- CTNS (cystinosin, lysosomal cystine transporter)
- HOGA1 (4-hydroxy-2-oxoglutarate aldolase 1)
- SLC6A19 (solute carrier family 6 member 19)
- TNFRSF11A (TNF receptor superfamily member 11a)
- VPS33B (VPS33B late endosome and lysosome associated)
- COX10 (cytochrome c oxidase assembly factor heme A:farnesyltransferase COX10)
- SLC2A2 (solute carrier family 2 member 2)
- ACADS (acyl-CoA dehydrogenase short chain)
- MPC1 (mitochondrial pyruvate carrier 1)
- GRHPR (glyoxylate and hydroxypyruvate reductase)
- PCCA (propionyl-CoA carboxylase subunit alpha)
- NAGA (alpha-N-acetylgalactosaminidase)
- HIBCH (3-hydroxyisobutyryl-CoA hydrolase)
- CPS1 (carbamoyl-phosphate synthase 1)
- PPM1B (protein phosphatase, Mg2+/Mn2+ dependent 1B)
- FTCD (formimidoyltransferase cyclodeaminase)
- SQSTM1 (sequestosome 1)
- OTC (ornithine transcarbamylase)
- MMAA (metabolism of cobalamin associated A)
- ACAD9 (acyl-CoA dehydrogenase family member 9)
- CASR (calcium sensing receptor)
- FH (fumarate hydratase)
- MCCC2 (methylcrotonyl-CoA carboxylase subunit 2)
- AGK (acylglycerol kinase)
- GCSH (glycine cleavage system protein H)
- BCS1L (BCS1 ubiquinol-cytochrome c reductase complex chaperone)
- ATP7B (ATPase copper transporting beta)
- MTR (5-methyltetrahydrofolate-homocysteine methyltransferase)
- NEU1 (neuraminidase 1)
- TAT (tyrosine aminotransferase)
- GLYCTK (glycerate kinase)

Set: aciduria
Ecretion of urine with an acid pH. (Human Phenotype Ontology, HP_0012072)
Link: http://compbio.charite.de/hpoweb/showterm?id=HP:0012072
